mitomycin C BOSS
Homo sapiens, Enrichr library DSigDB

Set type: genes related to a drug: targets, kinase assay hits, perturbation signatures and literature links
Resource: http://tanlab.ucdenver.edu/DSigDB/DSigDBv1.0/

Genes (80):
- HFM1 (helicase for meiosis 1)
- RPN2 (ribophorin II)
- TP53 (tumor protein p53)
- H2AX (H2A.X variant histone)
- ESR1 (estrogen receptor 1)
- BCL2L1 (BCL2 like 1)
- BRCA1 (BRCA1 DNA repair associated)
- CYP2C19 (cytochrome P450 family 2 subfamily C member 19)
- FGF13 (fibroblast growth factor 13)
- MYC (MYC proto-oncogene, bHLH transcription factor)
- VEGFA (vascular endothelial growth factor A)
- ATP8A2 (ATPase phospholipid transporting 8A2)
- PGP (phosphoglycolate phosphatase)
- EGF (epidermal growth factor)
- NANOGP8 (Nanog homeobox retrogene P8)
- TSC1 (TSC complex subunit 1)
- ATR (ATR checkpoint kinase)
- NR1H4 (nuclear receptor subfamily 1 group H member 4)
- MAPK3 (mitogen-activated protein kinase 3)
- ABCA1 (ATP binding cassette subfamily A member 1)
- STK33 (serine/threonine kinase 33)
- AR (androgen receptor)
- PLXNA3 (plexin A3)
- RHO (rhodopsin)
- OPTN (optineurin)
- SLC22A3 (solute carrier family 22 member 3)
- HPD (4-hydroxyphenylpyruvate dioxygenase)
- CYP2D6 (cytochrome P450 family 2 subfamily D member 6 (gene/pseudogene))
- CHRDL1 (chordin like 1)
- ABCG2 (ATP binding cassette subfamily G member 2 (JR blood group))
- PCNA (proliferating cell nuclear antigen)
- HRAS (HRas proto-oncogene, GTPase)
- LDHA (lactate dehydrogenase A)
- CYP3A4 (cytochrome P450 family 3 subfamily A member 4)
- XRCC4 (X-ray repair cross complementing 4)
- NR3C1 (nuclear receptor subfamily 3 group C member 1)
- EGFR (epidermal growth factor receptor)
- INS (insulin)
- FXN (frataxin)
- CHEK2 (checkpoint kinase 2)
- TDP1 (tyrosyl-DNA phosphodiesterase 1)
- CYREN (cell cycle regulator of NHEJ)
- ATP1B1 (ATPase Na+/K+ transporting subunit beta 1)
- FANCI (FA complementation group I)
- FN1 (fibronectin 1)
- PPARG (peroxisome proliferator activated receptor gamma)
- TNF (tumor necrosis factor)
- IL10 (interleukin 10)
- TAF8 (TATA-box binding protein associated factor 8)
- CYP2C8 (cytochrome P450 family 2 subfamily C member 8)
- ATM (ATM serine/threonine kinase)
- GP1BB (glycoprotein Ib platelet subunit beta)
- PALB2 (partner and localizer of BRCA2)
- CASP3 (caspase 3)
- KALRN (kalirin RhoGEF kinase)
- ELF3 (E74 like ETS transcription factor 3)
- CYP2C9 (cytochrome P450 family 2 subfamily C member 9)
- DDR2 (discoidin domain receptor tyrosine kinase 2)
- DCR (Down syndrome chromosome region)
- STX2 (syntaxin 2)
- PARP2 (poly(ADP-ribose) polymerase 2)
- TCOF1 (treacle ribosome biogenesis factor 1)
- CD44 (CD44 molecule (IN blood group))
- BCL2 (BCL2 apoptosis regulator)
- CYP19A1 (cytochrome P450 family 19 subfamily A member 1)
- CYP1A2 (cytochrome P450 family 1 subfamily A member 2)
- CYCS (cytochrome c, somatic)
- CDT1 (chromatin licensing and DNA replication factor 1)
- CHEK1 (checkpoint kinase 1)
- PPARD (peroxisome proliferator activated receptor delta)
- IL6 (interleukin 6)
- NSG1 (neuronal vesicle trafficking associated 1)
- IL2 (interleukin 2)
- HUWE1 (HECT, UBA and WWE domain containing E3 ubiquitin protein ligase 1)
- TRAPPC9 (trafficking protein particle complex subunit 9)
- TAS2R62P (taste 2 receptor member 62, pseudogene)
- WASF1 (WASP family member 1)
- FSCN1 (fascin actin-bundling protein 1)
- CD4 (CD4 molecule)
- CDKN2A (cyclin dependent kinase inhibitor 2A)
